# BL6350 (ATF7)

Organism: Homo sapiens
Source: Harmonizome dataset NURSA Protein Complexes
Set type: protein complex
Association: protein-protein complex associations by identification of protein in complex recovered using IP-MS
Measurement: protein complex by immuno-precipitation followed by mass spectrometry

Genes (127):
- TOP2B (DNA topoisomerase II beta)
- CIP2A (cellular inhibitor of PP2A)
- TUBA4A (tubulin alpha 4a)
- RPS8 (ribosomal protein S8)
- MYL12B (myosin light chain 12B)
- RPA1 (replication protein A1)
- RPS3A (ribosomal protein S3A)
- SHROOM3 (shroom family member 3)
- ERH (ERH mRNA splicing and mitosis factor)
- JUND (JunD proto-oncogene, AP-1 transcription factor subunit)
- RUVBL2 (RuvB like AAA ATPase 2)
- HNRNPU (heterogeneous nuclear ribonucleoprotein U)
- GSTM2 (glutathione S-transferase mu 2)
- MKI67 (marker of proliferation Ki-67)
- HSPB1 (heat shock protein family B (small) member 1)
- BAG6 (BAG cochaperone 6)
- NEDD8 (NEDD8 ubiquitin like modifier)
- ACTL6A (actin like 6A)
- RPS18 (ribosomal protein S18)
- CLCF1 (cardiotrophin like cytokine factor 1)
- RPS16 (ribosomal protein S16)
- CNOT9 (CCR4-NOT transcription complex subunit 9)
- EXOSC10 (exosome component 10)
- GAR1 (GAR1 ribonucleoprotein)
- EXOSC6 (exosome component 6)
- NF1 (neurofibromin 1)
- TOP2A (DNA topoisomerase II alpha)
- ATF7 (activating transcription factor 7)
- CAPZA2 (capping actin protein of muscle Z-line subunit alpha 2)
- TIMM8B (translocase of inner mitochondrial membrane 8 homolog B)
- SMARCA1 (SNF2 related chromatin remodeling ATPase 1)
- H2BC13 (H2B clustered histone 13)
- CBR1 (carbonyl reductase 1)
- EXOSC4 (exosome component 4)
- DLST (dihydrolipoamide S-succinyltransferase)
- RPL11 (ribosomal protein L11)
- PRPF19 (pre-mRNA processing factor 19)
- PDHX (pyruvate dehydrogenase complex component X)
- RARS1 (arginyl-tRNA synthetase 1)
- TUBA1C (tubulin alpha 1c)
- VDAC2 (voltage dependent anion channel 2)
- AHNAK (AHNAK nucleoprotein)
- RPL12 (ribosomal protein L12)
- TIMM13 (translocase of inner mitochondrial membrane 13)
- HSPA1A (heat shock protein family A (Hsp70) member 1A)
- H2AZ2 (H2A.Z variant histone 2)
- UBC (ubiquitin C)
- GSTM3 (glutathione S-transferase mu 3)
- RPL27 (ribosomal protein L27)
- RFC2 (replication factor C subunit 2)
- PHF10 (PHD finger protein 10)
- H4C1 (H4 clustered histone 1)
- PRKDC (protein kinase, DNA-activated, catalytic subunit)
- GGA1 (golgi associated, gamma adaptin ear containing, ARF binding protein 1)
- H2AC12 (H2A clustered histone 12)
- FLNA (filamin A)
- SMARCC1 (SWI/SNF related BAF chromatin remodeling complex subunit C1)
- G3BP1 (G3BP stress granule assembly factor 1)
- CNOT2 (CCR4-NOT transcription complex subunit 2)
- DDX5 (DEAD-box helicase 5)
- XRCC5 (X-ray repair cross complementing 5)
- CNOT12 (CCR4-NOT transcription complex subunit 12)
- RPL31 (ribosomal protein L31)
- RPS2 (ribosomal protein S2)
- TUBB4B (tubulin beta 4B class IVb)
- HSPA8 (heat shock protein family A (Hsp70) member 8)
- EXOSC2 (exosome component 2)
- LMNA (lamin A/C)
- RPLP2 (ribosomal protein lateral stalk subunit P2)
- RPS9 (ribosomal protein S9)
- DDX21 (DExD-box helicase 21)
- DBT (dihydrolipoamide branched chain transacylase E2)
- DDB1 (damage specific DNA binding protein 1)
- EPRS1 (glutamyl-prolyl-tRNA synthetase 1)
- RPL7 (ribosomal protein L7)
- DLD (dihydrolipoamide dehydrogenase)
- RPL8 (ribosomal protein L8)
- DLAT (dihydrolipoamide S-acetyltransferase)
- OGDHL (oxoglutarate dehydrogenase L)
- WBP2 (WW domain binding protein 2)
- HSPA9 (heat shock protein family A (Hsp70) member 9)
- PCBP2 (poly(rC) binding protein 2)
- DIABLO (diablo IAP-binding mitochondrial protein)
- HSPA5 (heat shock protein family A (Hsp70) member 5)
- RPS3 (ribosomal protein S3)
- JUN (Jun proto-oncogene, AP-1 transcription factor subunit)
- GSTP1 (glutathione S-transferase pi 1)
- FRYL (FRY like transcription coactivator)
- UBQLN1 (ubiquilin 1)
- JUNB (JunB proto-oncogene, AP-1 transcription factor subunit)
- RPL14 (ribosomal protein L14)
- ATF2 (activating transcription factor 2)
- HOMER3 (homer scaffold protein 3)
- RPS14 (ribosomal protein S14)
- EXOSC9 (exosome component 9)
- RPS13 (ribosomal protein S13)
- ACTB (actin beta)
- SYNCRIP (synaptotagmin binding cytoplasmic RNA interacting protein)
- PIKFYVE (phosphoinositide kinase, FYVE-type zinc finger containing)
- CYP2W1 (cytochrome P450 family 2 subfamily W member 1)
- RPL22 (ribosomal protein L22)
- RBBP4 (RB binding protein 4, chromatin remodeling factor)
- RFC4 (replication factor C subunit 4)
- EEF1A1 (eukaryotic translation elongation factor 1 alpha 1)
- RPL13 (ribosomal protein L13)
- CAPZB (capping actin protein of muscle Z-line subunit beta)
- NPM1 (nucleophosmin 1)
- XRCC6 (X-ray repair cross complementing 6)
- NFYA (nuclear transcription factor Y subunit alpha)
- VAC14 (VAC14 component of PIKFYVE complex)
- HSPD1 (heat shock protein family D (Hsp60) member 1)
- SLC25A24 (solute carrier family 25 member 24)
- PCBP1 (poly(rC) binding protein 1)
- TUBB (tubulin beta class I)
- EEF1B2 (eukaryotic translation elongation factor 1 beta 2)
- GET4 (guided entry of tail-anchored proteins factor 4)
- CNOT1 (CCR4-NOT transcription complex subunit 1)
- DSP (desmoplakin)
- HSPA1L (heat shock protein family A (Hsp70) member 1 like)
- CNOT7 (CCR4-NOT transcription complex subunit 7)
- NUCLEOLIN (nucleolin multifunctional protein)
- UBL4A (ubiquitin like 4A)
- FHL3 (four and a half LIM domains 3)
- NUMA1 (nuclear mitotic apparatus protein 1)
- EEF1G (eukaryotic translation elongation factor 1 gamma)
- RUVBL1 (RuvB like AAA ATPase 1)
- RPS4X (ribosomal protein S4 X-linked)
